Organism: Homo sapiens
Source: Harmonizome dataset HMDB Metabolites of Enzymes
Set type: metabolite
Association: protein-metabolite associations by manual literature curation
Measurement: association by literature curation

Genes (250):
AASDH, AASDHPPT, AASS, ACADS, ADCY1, ADCY2, ADCY3, ADCY4, ADCY5, ADCY6, ADCY7, ADCY8, ADCY9, ADH1A, ADH1B, ADH1C, ADH4, ADH5, ADH6, ADH7, AFMID, AHCY, AHCYL1, AHCYL2, AKR1A1,
AKR1B1, AKR1B10, AKR1C1, AKR1C2, AKR1C3, AKR1C4, ALDH1A1, ALDH1A2, ALDH1A3, ALDH1B1, ALDH2, ALDH3A1, ALDH3A2, ALDH3B1, ALDH3B2, ALDH4A1, ALDH5A1, ALDH6A1, ALDH7A1, ALDH8A1, ALDH9A1, AMT, ART1, ART3, ART4,
ART5, ASPDH, BDH1, BDH2, BLVRA, BLVRB, BST1, CD38, COXFA4, COXFA4L2, CRYL1, CTBP1, CYB5R1, CYB5R2, CYB5R3, CYB5R4, CYB5R5, CYP4A11, CYP4A22, DHCR7, DHFR, DHFR2, DHPS, DLAT, DLD,
DUOX1, DUOX2, EHHADH, ENOX1, ENOX2, ENPP1, ENPP3, FAXDC2, FDFT1, FOXO4, GALE, GAPDH, GAPDHS, GCSH, GLUD1, GLUD2, GMDS, GPD1, GPD1L, GRHPR, GSR, H6PD, HADH, HADHA, HIBADH,
HPGD, HSD11B1, HSD11B2, HSD17B1, HSD17B10, HSD17B11, HSD17B12, HSD17B14, HSD17B2, HSD17B4, HSD17B6, HSD17B7, HSD17B8, HSD3B1, HSD3B2, HSD3B7, IDH3A, IDH3B, IDH3G, IMPDH1, IMPDH2, ISYNA1, KMO, KYNU, LDHA,
LDHAL6A, LDHAL6B, LDHB, LDHC, MDH1, MDH2, ME1, ME2, ME3, MSMO1, MTHFD1, MTHFD2, MTHFD2L, MTHFR, MTMR1, MTMR2, MTMR6, MTMR7, NADK, NADK2, NADSYN1, NAMPT, NAPRT, NDUFA1, NDUFA10,
NDUFA11, NDUFA12, NDUFA13, NDUFA2, NDUFA3, NDUFA5, NDUFA6, NDUFA7, NDUFA8, NDUFA9, NDUFAB1, NDUFB1, NDUFB11, NDUFB2, NDUFB3, NDUFB4, NDUFB5, NDUFB7, NDUFB9, NDUFC2, NDUFS1, NDUFS2, NDUFS3, NDUFS4, NDUFS5,
NDUFS6, NDUFS7, NDUFS8, NDUFV1, NDUFV2, NMNAT1, NMNAT2, NMNAT3, NMRK1, NMRK2, NNT, NQO1, NQO2, NSDHL, NUDT12, NUDT7, NXN, OGDH, OGDHL, PARP1, PARP10, PARP11, PARP12, PARP14, PARP15,
PARP16, PARP2, PARP3, PARP4, PARP6, PARP8, PARP9, PDHA1, PDHA2, PDHB, PHGDH, PHPT1, PRODH, PTGR1, PTGR2, PYCR1, PYCR2, PYCR3, QDPR, QPRT, RDH16, RDH5, RETSAT, SC5D, SCCPDH,
SDR16C5, SIRT1, SIRT2, SIRT3, SIRT4, SIRT5, SIRT6, SIRT7, SLC25A1, SORD, STEAP1, STEAP2, STEAP3, STEAP4, TGDS, TIPARP, TNKS, TNKS2, TRPM2, TRPT1, TYR, UGDH, UROC1, UXS1, XDH

Set: NAD
Link: http://www.hmdb.ca/metabolites/HMDB00902
